# SIRT6 (sirtuin 6)

Organism: Homo sapiens
Source: RegNetwork

Targets (78):
- SEC22B (SEC22 homolog B, vesicle trafficking protein)
- FAM78A (family with sequence similarity 78 member A)
- ETV4 (ETS variant transcription factor 4)
- H2AC4 (H2A clustered histone 4)
- H2BC11 (H2B clustered histone 11)
- ANKRD30BL (ankyrin repeat domain 30B like)
- DLGAP1-AS1 (DLGAP1 antisense RNA 1)
- KIF5C (kinesin family member 5C)
- H2AC11 (H2A clustered histone 11)
- IL1RN (interleukin 1 receptor antagonist)
- NUP214 (nucleoporin 214)
- C6orf47 (chromosome 6 open reading frame 47)
- H4C2 (H4 clustered histone 2)
- ROCK1P1 (Rho associated coiled-coil containing protein kinase 1 pseudogene 1)
- HSPA1L (heat shock protein family A (Hsp70) member 1 like)
- SNHG32 (small nucleolar RNA host gene 32)
- BHLHE40 (basic helix-loop-helix family member e40)
- APOH (apolipoprotein H)
- TXNRD2 (thioredoxin reductase 2)
- ZNF280B (zinc finger protein 280B)
- SLC39A5 (solute carrier family 39 member 5)
- ADH6 (alcohol dehydrogenase 6 (class V))
- ZNF280A (zinc finger protein 280A)
- IGSF1 (immunoglobulin superfamily member 1)
- MRPL40 (mitochondrial ribosomal protein L40)
- CDC45 (cell division cycle 45)
- HIRA (histone cell cycle regulator)
- YDJC (YdjC chitooligosaccharide deacetylase homolog)
- BCR (BCR activator of RhoGEF and GTPase)
- SNAP29 (synaptosome associated protein 29)
- ZNF718 (zinc finger protein 718)
- ERBB3 (erb-b2 receptor tyrosine kinase 3)
- SNX16 (sorting nexin 16)
- PI4KA (phosphatidylinositol 4-kinase alpha)
- H3C2 (H3 clustered histone 2)
- H4C5 (H4 clustered histone 5)
- PPIL2 (peptidylprolyl isomerase like 2)
- HSPA1A (heat shock protein family A (Hsp70) member 1A)
- RSPH14 (radial spoke head 14 homolog)
- SDF2L1 (stromal cell derived factor 2 like 1)
- SNORD52 (small nucleolar RNA, C/D box 52)
- PRAME (PRAME nuclear receptor transcriptional regulator)
- ZNF595 (zinc finger protein 595)
- TOP3B (DNA topoisomerase III beta)
- CRKL (CRK like proto-oncogene, adaptor protein)
- SERPIND1 (serpin family D member 1)
- SNORD48 (small nucleolar RNA, C/D box 48)
- CCDC116 (coiled-coil domain containing 116)
- PRAME-AS (PRAME antisense RNA)
- MALAT1 (metastasis associated lung adenocarcinoma transcript 1)
- NBPF1 (NBPF member 1)
- FGL1 (fibrinogen like 1)
- YPEL1 (yippee like 1)
- MTTP (microsomal triglyceride transfer protein)
- TPTEP1 (TPTE pseudogene 1)
- H4C9 (H4 clustered histone 9)
- HNMT (histamine N-methyltransferase)
- ITPR1 (inositol 1,4,5-trisphosphate receptor type 1)
- MSH5 (mutS homolog 5)
- TRIM50 (tripartite motif containing 50)
- ABL1 (ABL proto-oncogene 1, non-receptor tyrosine kinase)
- H2AC7 (H2A clustered histone 7)
- H2BC7 (H2B clustered histone 7)
- PDE4DIP (phosphodiesterase 4D interacting protein)
- RTL10 (retrotransposon Gag like 10)
- MAPK1 (mitogen-activated protein kinase 1)
- MOGAT2 (monoacylglycerol O-acyltransferase 2)
- SP5 (Sp5 transcription factor)
- H3C4 (H3 clustered histone 4)
- MED15 (mediator complex subunit 15)
- UFD1 (ubiquitin recognition factor in ER associated degradation 1)
- HSPA1B (heat shock protein family A (Hsp70) member 1B)
- COMT (catechol-O-methyltransferase)
- DGCR8 (DGCR8 microprocessor complex subunit)
- GNB1L (G protein subunit beta 1 like)
- CLIC1 (CLIC family member 1)
- CPED1 (cadherin like and PC-esterase domain containing 1)
- RAB36 (RAB36, member RAS oncogene family)
